Hydranencephaly
Homo sapiens, DisGeNET, all sources

UMLS: C0020225
Class: Congenital Abnormality

Score 0.3 or more (1):
NDE1

Score 0.1 to 0.3 (9):
ZIC1, TUBB2B, CEP55, FLVCR2, SNRPB, TBX15, PHGDH, GPKOW, WDR81

Score below 0.1, mostly text-mined (5):
SERPINH1, HSPG2, SDC2, TUBA1A, ARX
